holoprosencephaly 3
Mus musculus, Alliance of Genome Resources disease annotations

A holoprosencephaly that has material basis in heterozygous mutation in the SHH gene on chromosome 7q36.

Identifier: DOID:0110875
Synonyms: HLP3; HPE3
Parent terms: is a autosomal dominant disease; is a holoprosencephaly
Evidence codes: IEA electronic annotation; TAS traceable author statement

Associated genes (1):
- Shh (sonic hedgehog signaling molecule): implicated via orthology, IEA based on SHH (Hsa) | implicated, TAS (Shh<tm1Chg>) PMID:8837770; TAS (Shh<tm1Chg>) PMID:15105374
